# early endosome to Golgi transport

Organism: Schizosaccharomyces pombe
Source: Gene Ontology annotations
Aspect: biological process
Evidence codes: IBA biological aspect of ancestor

The directed movement of substances from early endosomes to the Golgi.

Genes annotated directly: involved in, IBA (4):
- tca17 (TRAPP complex subunit 2-like protein)
- trs120 (TRAPP complex subunit Trs120)
- trs130 (TRAPP complex subunit Trs130)
- trs20 (TRAPP complex subunit Trs20)

Identifier: GO:0034498
Synonyms: PGE to Golgi transport; post-Golgi endosome to Golgi transport
Parent terms: is a retrograde transport, endosome to Golgi; is a Golgi vesicle transport
